HMX1 (H6 family homeobox 1)
Homo sapiens, ChEA3 tissue library, cervix

Content: genes co-expressed with the factor in samples of this tissue

Co-expressed genes (300):
KIF1A, MAGEA4, SEMA3D, NF1P8, DCDC2, MRPS36P5, KLHDC8A, KISS1R, AC133551.1, MMRN1, MKNK2P1, TP53TG3F, NALF2, TMEM179, TP53TG3GP, GATA4, GRID2, SOX2, RP11-510P12.1, RGS4, RNASEH1P1, AC243734.1, OTOL1, RP11-191H23.1, TP53TG3C,
RAB39B, TINAG, RP11-536C10.17, GABRD, HCRTR2, SYT3, SUMO1P1, RP11-364B14.3, KAAG1, DEFB134, PALM3, AC092013.1, CAMKV, CYP1D1P, KIF5A, BEND4, NF1P10, MED15P8, GLDC, CUX2, RP5-1033K19.2, RP11-432M8.17, TUBB2B, CA8, SNCB,
SLC8A2, C2orf69P1, CLUHP4, TMEM183AP1, LIN28B, CDRT15P10, TUBB4A, PPP1R1A, RP11-129H15.1, SP3P, TBC1D3P1, CACNG7, GS1-600G8.4, ZNF705G, CCDC63, SOX8, PIANP, NR5A2, NLRP4, HMGB3P18, SCG2, OR8A1, USP44, RP5-961K14.1, NMS,
RP11-404K5.1, KCNH2, RP11-47A17.2, TMEM88, CARD18, SPMIP2, PPM1E, HSPA1B, ZSCAN1, MYOZ2, RP11-436H11.1, KIF5C, SEMA3E, PARP1P2, PRRT4, ZNF280A, OLIG2, TGIF2LX, SYN1, DSCR4, TOX, CBLN1, DASS-161H22.6, ENTREP2, ADGRG6,
SPRY1, CTNNA3, PAX2, GNAT3, IGLON5, ATXN3L, MLLT10P2, MAGEA10, RP11-15H7.2, XXBAC-BPG32J3.22, CACNA2D2, PRR36, TRIML1, RP11-261B23.1, TRIM48, MEIOB, ERHP2, IGHV2OR16-5, SRXN1, HTR6, GJA3, HOXD1, NF1P7, EFNB3, RNF128,
CDH18, HBQ1, LY6H, ADAM2, SCAMP5, RP11-536C10.20, TP53TG3B, PAX3, CCT7P2, KCNQ2, CLUHP5, PCSK1N, ZNF705D, MAGEA5P, RP11-746M1.2, MAB21L2, CES5AP1, RP11-257I8.1, CTD-2319I12.9, SOCS5P5, CCDC140, ISYNA1, DPP3P2, DUX4L19, NKAIN1P1,
TATDN2P3, DRD5P2, DNAJB1, SLC32A1, ZNF705CP, ELOCP18, MAGEA2, SOSTDC1, AC104073.1, ERBB4, RP1-186E20.1, RPE65, LRRC53, REEP2, NPPC, LINGO1, PNMA8A, RP11-165D20.1, PANX3, NKX2-5, PDE4DIPP1, REG3G, RNASEH1P2, CH17-13I23.1, MAGEC1,
PM20D1, LRRC3B, PHF21B, CRMP1, ADAM18, RARRES2P6, OLFM3, GTSF1, ACTL6B, VAX1, RP11-763B22.7, COL26A1, FGFR3P5, ACTG1P22, AC136612.1, NKAIN1, GPC4, UBC, TRIM49D2, C2orf72, RP11-81H14.4, MRPL9P1, RP11-178C3.8, CT476828.21, CT476828.5,
FBLL1, NEBL, ZNF849P, LDHBP3, GPC3, ARL4A, OTX2, DPYSL5, CH507-236L23.2, CH507-338C24.2, CFAP77, APBB2, AC009477.7, PDZD4, UQCRFS1P3, RAPGEF2, SCGB3A2, RP11-554D14.2, GAP43, FOXG1, GNAQP1, ADGRB1, CEND1, RP11-673C5.1, SLC25A5P7,
RSPH14, PHLPP1, NMBR, CYP26A1, DRD5, NR2E1, PALD1, HMOX1, HSP90AA1, DIRAS1, CNN2, MAP3K14, DDX11L16, RP11-554D14.4, RAB6B, UCHL1, CADM2, RPL5P20, MGAT3, FAM90A7, MLIP, GAGE10, CCDC92B, CITED1, ATP1A3,
VAX2, OR8Q1P, KCNC3, NCOR1P3, RFPL4B, BTG4, POM121L2, RP11-432M8.12, GP1BB, RP11-609L23.2, AF146191.6, CHRNA4, BARX2, HHIP, EMID1, CLIC4P3, KIRREL2, OR2H2, OR8A2P, DNAJA1P5, ERICH5, DLGAP3, MGARP, ANKRD1, HSPA8,
HSPA1A, ATP5PBP7, CNGA4, FOXO1B, MED12L, TCF15, RP11-1134I14.4, AC004159.1, CIB2, TTBK1, RPL23AP80, KB-1582A10.2, KRTAP5-6, PRAMEF12, KCNC1, UGT3A2, CCDC106, DUX4L9, SLC7A3, ZFP69B, LA16C-60G3.6, CMTM8, TUBB3, RXFP2, C1orf115
